# tail (part 4 of 4)

Organism: Mus musculus
Source: Alliance of Genome Resources curated wild-type expression
Aspect: anatomical structure
Further genes annotated only to more specific terms: 565

Genes expressed here, continued:
- Pax8: (TS20, RNase protection) PMID:8413205; (TS24, RNase protection) PMID:8413205; 3 more
- Plvap: (TS19, immunohistochemistry) PMID:22025255
- Cbx1: (TS22, RNA in situ) PMID:14681479
- Clu: (TS22, RNA in situ) PMID:14681479
- Mgat2: (TS22, RNA in situ) PMID:14681479
- Mfng: (TS22, RNA in situ) PMID:14681479
- Hk1: (TS22, RNA in situ) PMID:14681479
- Ubr1: (TS17, RNA in situ) PMID:9653112; (TS17, RNA in situ) PMID:10805755; 3 more
- Il17rd: (TS20, RNA in situ) PMID:11960706; (TS16, RNA in situ) PMID:11960706
- Cldn9: (TS17, RNA in situ) PMID:35299237
- Lhx4: (TS22, RNA in situ) PMID:14681479
- Sptlc2: (TS22, RNA in situ) PMID:14681479
- Rrm2: (TS22, RNA in situ) PMID:14681479; (TS23, RNA in situ) PMID:21267068
- Bmper: (TS15, knock-in reporter) PMID:18789316; (TS16, RNA in situ) PMID:14516682; 2 more
- Enc1 (ectodermal-neural cortex 1): (TS22, RNA in situ) PMID:14681479
- Pparg: (TS22, RNA in situ) PMID:14681479
- Pgam2: (TS22, RNA in situ) PMID:14681479
- Gsto2: (TS22, RNA in situ) PMID:14681479
- Scg2 (secretogranin II): (TS22, RNA in situ) PMID:14681479
- Bdnf: (TS22, RNA in situ) PMID:14681479; (TS22, RNA in situ) PMID:17953485
- Calcb: (TS22, RNA in situ) PMID:14681479
- Trpc6: (TS20, knock-in reporter) PMID:24194600
- Pbx1: (TS20, RT-PCR) PMID:33527978
- Sfn: (TS22, RNA in situ) PMID:14681479
- Taf7: (TS15, RT-PCR) PMID:28893950
- Farsb (phenylalanyl-tRNA synthetase, beta subunit): (TS22, RNA in situ) PMID:14681479
- Phgdh: (TS22, RNA in situ) PMID:14681479
- Laptm4a: (TS20, RT-PCR) PMID:34244516; (TS22, RT-PCR) PMID:34244516; 1 more
- Wnt11: (TS15, RNA in situ) PMID:8951078; (TS15, RNA in situ) PMID:35831952; 3 more
- Cpz: (TS22, RNA in situ) PMID:14681479
- Stmn4: (TS22, RNA in situ) PMID:14681479
- Glrb (glycine receptor, beta subunit): (TS22, RNA in situ) PMID:14681479
- Fhl1: (TS22, RNA in situ) PMID:14681479
- Gpt2: (TS22, RNA in situ) PMID:14681479
- Agpat2: (TS22, RNA in situ) PMID:14681479
- Cenpf: (TS15, northern) PMID:10373470; (TS24, northern) PMID:10373470; 1 more
- Cdh1 (cadherin 1): (TS22, RNA in situ) PMID:14681479
- Atp6v1g1: (TS22, RNA in situ) PMID:14681479
- Cck: (TS22, RNA in situ) PMID:14681479; (TS22, RNA in situ) PMID:17953485
- Man2b1: (TS22, RNA in situ) PMID:14681479
- Bub1: (TS22, RNA in situ) PMID:14681479
- Acadsb: (TS22, RNA in situ) PMID:14681479
- Pde2a: (TS22, RNA in situ) PMID:14681479
- Gdi2: (TS22, RNA in situ) PMID:14681479
- Fgf20: (TS17, RNA in situ) PMID:11900978; (TS22, RNA in situ) PMID:14681479
- Kremen1: (TS22, RNA in situ) PMID:14681479
- Ldhb: (TS22, RNA in situ) PMID:14681479
- Dhrs3: (TS22, RNA in situ) PMID:14681479
- Gsn: (TS22, RNA in situ) PMID:14681479
- Mylip (myosin regulatory light chain interacting protein): (TS22, RNA in situ) PMID:14681479
- Comt (catechol-O-methyltransferase): (TS22, RNA in situ) PMID:14681479
- Clock: (TS22, RNA in situ) PMID:14681479
- Tesk2: (TS22, RNA in situ) PMID:14681479
- Rab13: (TS21, RNA in situ) PMID:41155247
- Itgb2 (integrin beta 2): (TS22, RNA in situ) PMID:14681479
- Zfp105 (zinc finger protein 105): (TS15, RNA in situ) PMID:20059953
- Plcz1: (TS22, RNA in situ) PMID:14681479
- Ghitm: (TS22, RNA in situ) PMID:14681479
- Uchl1: (TS22, RNA in situ) PMID:14681479
- Hmga2: (TS21, immunohistochemistry) PMID:30654938; (TS17, northern) PMID:7651535; 7 more
- Evx2: (TS19, RT-PCR) PMID:21637793; (TS20, RNA in situ) PMID:8978698
- Evx1: (TS17, RNA in situ) PMID:10021340; (TS17, RNA in situ) PMID:7579515; 3 more
- Prickle1: (TS17, RNA in situ) PMID:14516664
- Ca2: (TS22, RNA in situ) PMID:14681479
- Gnmt: (TS22, RNA in situ) PMID:14681479
- Ttyh1: (TS22, RNA in situ) PMID:14681479; (TS22, RNA in situ) PMID:17953485
- Bace2: (TS22, RNA in situ) PMID:14681479
- Pif1: (TS23, RNA in situ) PMID:21267068
- Fgf1: (TS22, RNA in situ) PMID:14681479; (TS21, northern) PMID:2318343
- Pfkl: (TS22, RNA in situ) PMID:14681479; (TS22, RNA in situ) PMID:12466854
- Dlx3 (distal-less homeobox 3): (TS22, RNA in situ) PMID:14681479
- Ugt1a6b: (TS22, RNA in situ) PMID:14681479
- Ubash3a: (TS22, RNA in situ) PMID:12466854
- Btg3: (TS22, RNA in situ) PMID:12466854; (TS22, RNA in situ) PMID:14681479
- Klf13 (Kruppel-like transcription factor 13): (TS22, RNA in situ) PMID:14681479
- Acan: (TS20, RT-PCR) PMID:38461417
- Gpc4: (TS15, RNA in situ) PMID:17107664; (TS15, RNA in situ) PMID:22761013
- Adcy4: (TS22, RNA in situ) PMID:14681479
- Galk2: (TS22, RNA in situ) PMID:14681479
- Ca3: (TS22, RNA in situ) PMID:14681479
- Sema5a: (TS22, RNA in situ) PMID:14681479
- Arid1b: (TS22, RNA in situ) PMID:14681479
- Rxrg (retinoid X receptor gamma): (TS22, RNA in situ) PMID:14681479; (TS23, RNA in situ) PMID:21267068
- Tubb4a: (TS22, RNA in situ) PMID:14681479
- Tnni1: (TS23, RNA in situ) PMID:21267068
- Slc6a1: (TS22, RNA in situ) PMID:14681479; (TS22, RNA in situ) PMID:17953485
- Twf1: (TS22, RNA in situ) PMID:14681479
- Ndufb10: (TS22, RNA in situ) PMID:14681479
- Uqcr11: (TS22, RNA in situ) PMID:14681479
- Cdh4: (TS22, RNA in situ) PMID:14681479
- Hipk2: (TS22, RNA in situ) PMID:14681479
- Fgf12: (TS22, RNA in situ) PMID:14681479
- Map2k1: (TS22, RNA in situ) PMID:14681479
- Mtcl3: (TS22, RNA in situ) PMID:14681479
- Cds1: (TS22, RNA in situ) PMID:14681479
- Snai1: (TS20, RT-PCR) PMID:19998061; (TS15, RNA in situ) PMID:20059953; 5 more
- Mir196a-1: (TS15, RNA in situ) PMID:16369549
- Pappa: (TS20, RNA in situ) PMID:14973274; (TS22, RNA in situ) PMID:14973274; 1 more
- Atp5f1a: (TS22, RNA in situ) PMID:14681479
- Wnt4: (TS19, RNA in situ) PMID:35831952; (TS15, RNA in situ) PMID:35831952
- Zbtb18: (TS22, RNA in situ) PMID:14681479; (TS17, RNA in situ) PMID:24146773; 5 more
- Cat: (TS19, RT-PCR) PMID:37569637
- Ywhaq: (TS17, RT-PCR) PMID:19998061; (TS20, RT-PCR) PMID:19998061; 1 more
- Clec3a (C-type lectin domain family 3, member a): (TS28, western) PMID:29146595
- Hoxc9 (homeobox C9): (TS27, RT-PCR) PMID:19998061; (TS17, RT-PCR) PMID:19998061; 3 more
- Gstm4: (TS22, RNA in situ) PMID:14681479
- Pdhb: (TS22, RNA in situ) PMID:14681479
- Taf3: (TS22, RNA in situ) PMID:14681479; (TS15, RT-PCR) PMID:28893950
- Lhx6: (TS22, RNA in situ) PMID:14681479
- Tk1: (TS22, RNA in situ) PMID:14681479
- Rab11fip4 (RAB11 family interacting protein 4 (class II)): (TS27, RT-PCR) PMID:17089410
- Prodh2: (TS22, RNA in situ) PMID:14681479
- Acot3: (TS22, RNA in situ) PMID:14681479
- Stk26: (TS22, RNA in situ) PMID:14681479
- Bcat2: (TS22, RNA in situ) PMID:14681479
- Myadm: (TS23, RNA in situ) PMID:21267068
- Wdr62: (TS19, RNA in situ) PMID:20729831
- Ewsr1: (TS19, RT-PCR) PMID:19998061; (TS20, RT-PCR) PMID:19998061; 1 more
- Syt7: (TS22, RNA in situ) PMID:14681479
- Hsf1: (TS28, RT-PCR) PMID:21690297
- Ntrk3: (TS22, RNA in situ) PMID:14681479
- Spag5: (TS22, RNA in situ) PMID:14681479
- Atp6v1d: (TS22, RNA in situ) PMID:14681479
- Hoxd9: (TS15, RNA in situ) PMID:35770682; (TS20, RT-PCR) PMID:9892669; 2 more
- Gpx3: (TS22, RNA in situ) PMID:14681479
- Ugdh: (TS22, RNA in situ) PMID:14681479
- Pln: (TS22, RNA in situ) PMID:14681479
- Fn1: (TS17, RNA in situ) PMID:16911276
- Gfpt1: (TS15, RNA in situ) PMID:12781685; (TS22, RNA in situ) PMID:14681479
- Asb4: (TS22, RNA in situ) PMID:14681479
- Acsbg1: (TS22, RNA in situ) PMID:14681479
- Suox: (TS22, RNA in situ) PMID:14681479
- Cyp26a1 (cytochrome P450, family 26, subfamily a, polypeptide 1): (TS22, RNA in situ) PMID:14681479; (TS16, RNA in situ) PMID:22387209; 6 more
- Srpx2: (TS23, RNA in situ) PMID:21267068
- Wnt9a: (TS22, RNA in situ) PMID:14681479; (TS19, RNA in situ) PMID:35831952
- Mapk3: (TS15, immunohistochemistry) PMID:12925581; (TS22, RNA in situ) PMID:14681479; 1 more
- Gart: (TS22, RNA in situ) PMID:14681479
- Nrarp: (TS17, RNA in situ) PMID:24146773; (TS17, RNA in situ) PMID:20059953; 4 more
- Mcm2: (TS23, RNA in situ) PMID:21267068
- Gstp1: (TS22, RNA in situ) PMID:14681479
- Iigp1: (TS22, RNA in situ) PMID:14681479
- Satb1: (TS22, RNA in situ) PMID:14681479
- Trib2: (TS22, RNA in situ) PMID:14681479
- Ndufs2: (TS22, RNA in situ) PMID:14681479
- Pamr1: (TS23, RNA in situ) PMID:21267068
- Taf5l: (TS15, RT-PCR) PMID:28893950
- G6pc3: (TS22, RNA in situ) PMID:14681479
- Tpsab1: (TS26, RNA in situ) PMID:16777228
- Rpp25 (ribonuclease P/MRP 25 subunit): (TS22, RNA in situ) PMID:14681479
- Adcy1: (TS22, RNA in situ) PMID:14681479
- Pnck: (TS22, RNA in situ) PMID:14681479; (TS22, RNA in situ) PMID:17953485
- P3h4: (TS22, RNA in situ) PMID:14681479
- Ap2b1: (TS22, RNA in situ) PMID:14681479
- Pla2g12a: (TS22, RNA in situ) PMID:14681479
- Nek6 (NIMA (never in mitosis gene a)-related expressed kinase 6): (TS22, RNA in situ) PMID:14681479
- Atp1a1: (TS22, RNA in situ) PMID:14681479
- Polr2i: (TS22, RNA in situ) PMID:14681479
- Calb1: (TS22, RNA in situ) PMID:14681479; (TS22, RNA in situ) PMID:17953485
- Apcdd1: (TS17, RNA in situ) PMID:15465500
- Ddx3x: (TS22, RNA in situ) PMID:14681479
- Sdhb: (TS22, RNA in situ) PMID:14681479
- Nr4a2: (TS22, RNA in situ) PMID:14681479
- Prkaca (protein kinase, cAMP dependent, catalytic, alpha): (TS22, RNA in situ) PMID:14681479
- Pde8a: (TS22, RNA in situ) PMID:14681479
- C1galt1: (TS22, RNA in situ) PMID:14681479
- Smc4: (TS22, RNA in situ) PMID:14681479
- Dixdc1: (TS15, RNA in situ) PMID:16378754
- Eno2: (TS22, RNA in situ) PMID:14681479
- Gadd45g: (TS22, RNA in situ) PMID:14681479
- Ndufv2: (TS22, RNA in situ) PMID:14681479
- Ksr1: (TS17, immunohistochemistry) PMID:12133899
- Bmpr1a: (TS22, RNA in situ) PMID:14681479
- Celf1: (TS18, knock-in reporter) PMID:17130239; (TS16, knock-in reporter) PMID:17130239
- Galnt12: (TS23, RNA in situ) PMID:21267068
- Gabre: (TS22, RNA in situ) PMID:14681479
- Igfbp2: (TS22, RNA in situ) PMID:10926090; (TS21, RNA in situ) PMID:10926090
- Aff1 (AF4/FMR2 family, member 1): (TS22, RNA in situ) PMID:14681479
- Idh3a: (TS22, RNA in situ) PMID:14681479
- Atp5f1b: (TS22, RNA in situ) PMID:14681479
- Neurog1: (TS22, RNA in situ) PMID:17953485
- Fdft1: (TS22, RNA in situ) PMID:14681479
- Cstb: (TS22, RNA in situ) PMID:14681479; (TS22, RNA in situ) PMID:12466854
- Map3k14: (TS22, RNA in situ) PMID:14681479
- Clic6: (TS19, RT-PCR) PMID:19998061; (TS20, RT-PCR) PMID:19998061; 3 more
- Gnao1: (TS22, RNA in situ) PMID:14681479
- Pknox1 (Pbx/knotted 1 homeobox): (TS22, RNA in situ) PMID:12466854
- Actc1: (TS22, RNA in situ) PMID:14681479
- Plxnb1: (TS22, RNA in situ) PMID:14681479
- Dusp6: (TS20, RNA in situ) PMID:12128234; (TS15, RNA in situ) PMID:16831426; 5 more
- St6galnac4: (TS22, RNA in situ) PMID:14681479
- Smad1: (TS20, western) PMID:18789316; (TS22, RNA in situ) PMID:14681479
- Nuf2: (TS22, RNA in situ) PMID:14681479
- Hyou1: (TS15, RNA in situ) PMID:18973680
- Traf4: (TS22, RNA in situ) PMID:14681479
- P3h2: (TS20, RNA in situ) PMID:19652424; (TS21, RNA in situ) PMID:19652424
- Dlx5: (TS20, RNA in situ) PMID:30889190; (TS15, RNA in situ) PMID:30889190; 2 more
- Pou3f1: (TS22, RNA in situ) PMID:14681479
- Psap (prosaposin): (TS22, RNA in situ) PMID:14681479
- Ywhah: (TS22, RNA in situ) PMID:14681479
- Stag1: (TS22, RNA in situ) PMID:14681479
- Dpysl4: (TS22, RNA in situ) PMID:14681479
- Gpx7: (TS22, RNA in situ) PMID:14681479
- Mest: (TS17, RT-PCR) PMID:19998061; (TS19, RT-PCR) PMID:34244516; 4 more
- Epha7: (TS22, RNA in situ) PMID:14681479
- Cd44: (TS17, immunohistochemistry) PMID:7507029
- Trp63 (transformation related protein 63): (TS17, RT-PCR) PMID:26690418; (TS15, RT-PCR) PMID:26690418
- Jag1 (jagged 1): (TS15, RNA in situ) PMID:16061358
- Gbx2 (gastrulation brain homeobox 2): (TS17, RNA in situ) PMID:12799077; (TS17, RNA in situ) PMID:9247335; 2 more
- Cnih1 (cornichon family AMPA receptor auxiliary protein 1): (TS22, RNA in situ) PMID:14681479
- Epha1: (TS17, immunohistochemistry) PMID:35299237; (TS15, RNA in situ) PMID:35299237; 2 more
- Maob: (TS22, RNA in situ) PMID:14681479
- Slc22a15: (TS22, RNA in situ) PMID:14681479
- Sox9 (SRY (sex determining region Y)-box 9): (TS17, immunohistochemistry) PMID:26440894; (TS22, RNA in situ) PMID:14681479
- Pnrc1: (TS22, RNA in situ) PMID:14681479
- Ptbp2: (TS22, RNA in situ) PMID:14681479
- Gnpat: (TS22, RNA in situ) PMID:14681479
- Vldlr (very low density lipoprotein receptor): (TS22, RNA in situ) PMID:14681479
- Mir9-2hg (Mir9-2 host gene): (TS22, RNA in situ) PMID:14681479
- Ugt1a6a: (TS22, RNA in situ) PMID:14681479
- mt-Co3 (cytochrome c oxidase III, mitochondrial): (TS22, RNA in situ) PMID:14681479
- Trhr: (TS22, RNA in situ) PMID:14681479
- Bckdha: (TS22, RNA in situ) PMID:14681479
- Tmod3: (TS22, RNA in situ) PMID:14681479
- Nsmce3: (TS17, RNA in situ) PMID:20059953; (TS17, RNA in situ) PMID:24146773; 4 more
- Supt16: (TS22, RNA in situ) PMID:14681479
- Art4: (TS22, RNA in situ) PMID:14681479
- Cyp7b1: (TS22, RNA in situ) PMID:14681479
- Pla2g3: (TS22, RNA in situ) PMID:14681479
- Inppl1: (TS22, RNA in situ) PMID:14681479
- Scd1: (TS22, RNA in situ) PMID:14681479
- Copg1: (TS22, RNA in situ) PMID:14681479
- Dusp16: (TS22, RNA in situ) PMID:14681479
- Frzb: (TS22, RNA in situ) PMID:14681479
- Kifc1: (TS22, RNA in situ) PMID:14681479
- Cox4i2: (TS22, RNA in situ) PMID:14681479
- Ap4e1: (TS20, knock-in reporter) PMID:24194600
- Taf11 (TATA-box binding protein associated factor 11): (TS15, RT-PCR) PMID:28893950
- Zfp185: (TS24, RNA in situ) PMID:9268636
- Vipr2: (TS22, RNA in situ) PMID:14681479
- Smc2: (TS22, RNA in situ) PMID:14681479
- Smc1a: (TS22, RNA in situ) PMID:14681479
- Bmp4: (TS22, RNA in situ) PMID:14681479
- Adcy2: (TS22, RNA in situ) PMID:14681479
- Ube2g2: (TS22, RNA in situ) PMID:14681479; (TS22, RNA in situ) PMID:12466854
- Lmo1: (TS22, RNA in situ) PMID:14681479
- Ctnnb1: (TS22, RNA in situ) PMID:14681479
- Aff2 (AF4/FMR2 family, member 2): (TS22, RNA in situ) PMID:14681479
- Adh4: (TS22, RNA in situ) PMID:14681479
- Txnip: (TS22, RNA in situ) PMID:14681479
- Lss: (TS15, RNA in situ) PMID:12466855; (TS22, RNA in situ) PMID:14681479; 1 more
- Asxl1: (TS18, RNA in situ) PMID:16412590; (TS17, RNA in situ) PMID:16412590
- Plk2: (TS22, RNA in situ) PMID:14681479
- Gusb: (TS22, RNA in situ) PMID:14681479
- Sv2b: (TS22, RNA in situ) PMID:14681479
- Myg1: (TS20, RNA in situ) PMID:19014353
- Cct8: (TS22, RNA in situ) PMID:12466854
- Plxnc1 (plexin C1): (TS22, RNA in situ) PMID:17953485; (TS22, RNA in situ) PMID:14681479
- Fgfr3: (TS15, RNA in situ) PMID:14517998; (TS22, RNA in situ) PMID:14681479
- Sh3bgr: (TS22, RNA in situ) PMID:14681479
- Lalba: (TS22, RNA in situ) PMID:14681479
- Sfrp1: (TS22, RNA in situ) PMID:14681479
- Ctnna1: (TS22, RNA in situ) PMID:14681479
- Mecom: (TS22, RNA in situ) PMID:14681479
- Tm7sf3: (TS22, RNA in situ) PMID:14681479
- Nkx2-4: (TS22, RNA in situ) PMID:14681479
- Zfp358: (TS22, RNA in situ) PMID:14681479
- Tac1: (TS22, RNA in situ) PMID:17953485; (TS22, RNA in situ) PMID:14681479
- Asnsd1: (TS23, RNA in situ) PMID:21267068
- Zbtb7a: (TS16, RNA in situ) PMID:9927193
- Ndufa2: (TS22, RNA in situ) PMID:14681479
- Efna5: (TS22, RNA in situ) PMID:14681479
- Hsf2 (heat shock factor 2): (TS17, western) PMID:9122205; (TS21, western) PMID:9122205; 2 more
- Sla: (TS22, RNA in situ) PMID:17953485; (TS22, RNA in situ) PMID:14681479
- Taf5: (TS15, RT-PCR) PMID:28893950
- Stil: (TS22, RNA in situ) PMID:14681479
- Otx2: (TS22, RNA in situ) PMID:14681479
- Vim: (TS20, RT-PCR) PMID:19998061; (TS19, RT-PCR) PMID:19998061; 2 more
- Foxa1: (TS15, RNA in situ) PMID:30380057; (TS22, RNA in situ) PMID:14681479
- Sult2b1 (sulfotransferase family, cytosolic, 2B, member 1): (TS22, RNA in situ) PMID:14681479
- Cdx1: (TS15, RNA in situ) PMID:11784033; (TS15, RNA in situ) PMID:11335109; 1 more
- Abcc1 (ATP-binding cassette, sub-family C member 1): (TS15, RNA in situ) PMID:12466855
- Ccnl2: (TS22, RNA in situ) PMID:14681479
- Rufy3: (TS20, knock-in reporter) PMID:24194600
- Wnk1: (TS22, RNA in situ) PMID:14681479
- Aldh7a1: (TS22, RNA in situ) PMID:14681479
- Hes3: (TS22, RNA in situ) PMID:14681479
- Csl (citrate synthase like): (TS22, RNA in situ) PMID:14681479
- Flot1: (TS22, RNA in situ) PMID:14681479
- Zfand5: (TS22, RNA in situ) PMID:14681479
- Fscn1: (TS15, RNA in situ) PMID:15465486; (TS20, RNA in situ) PMID:15465486; 2 more
- Otp: (TS22, RNA in situ) PMID:14681479
- Cyc1: (TS22, RNA in situ) PMID:14681479
- Txndc12: (TS22, RNA in situ) PMID:14681479
- Fat1: (TS15, RNA in situ) PMID:10741417
- Notch1: (TS15, RNA in situ) PMID:1426644; (TS15, RNA in situ) PMID:20059953; 3 more
- Pdk3: (TS22, RNA in situ) PMID:14681479
- Frat2: (TS22, RNA in situ) PMID:14681479
- Ebf1: (TS22, RNA in situ) PMID:14681479
- Bcat1: (TS22, RNA in situ) PMID:14681479
- Hspb7: (TS22, RNA in situ) PMID:14681479
- Avp: (TS22, RNA in situ) PMID:17953485; (TS22, RNA in situ) PMID:14681479
- Aspa: (TS22, RNA in situ) PMID:14681479
- Ifitm1: (TS15, RNA in situ) PMID:14516695
- Hnf4a: (TS22, RNA in situ) PMID:14681479
- Mthfd1 (methylenetetrahydrofolate dehydrogenase (NADP+ dependent), methenyltetrahydrofolate cyclohydrolase, formyltetrahydrofolate synthase): (TS22, RNA in situ) PMID:14681479
- Pdxp: (TS22, RNA in situ) PMID:14681479
- Extl3: (TS22, RNA in situ) PMID:14681479
- Ccnd2: (TS22, RNA in situ) PMID:14681479
- Lhx3: (TS22, RNA in situ) PMID:14681479
- Apobec3: (TS22, RNA in situ) PMID:14681479
- Ogt: (TS22, RNA in situ) PMID:14681479
- Cdh13: (TS22, RNA in situ) PMID:14681479; (TS22, RNA in situ) PMID:17953485
- Zfp422: (TS23, RNA in situ) PMID:21267068
- Hoxa10: (TS17, RNA in situ) PMID:27453501; (TS19, RNA in situ) PMID:26238020
- Chodl: (TS22, RNA in situ) PMID:14681479
- Smpd1: (TS22, RNA in situ) PMID:14681479
- Gas1: (TS22, RNA in situ) PMID:14681479
- Cdk14: (TS22, RNA in situ) PMID:14681479
- Melk: (TS19, RNA in situ) PMID:10417823; (TS17, RNA in situ) PMID:10417823; 1 more
- Taf2: (TS15, RT-PCR) PMID:28893950
- Id1: (TS15, RNA in situ) PMID:1426618
- Phf2: (TS22, RNA in situ) PMID:14681479
- H13: (TS15, RNA in situ) PMID:24063864
- Hoxb4: (TS17, RNA in situ) PMID:12736215
- Gpc3: (TS23, RNA in situ) PMID:21267068
- Hoxc13: (TS19, RNA in situ) PMID:15511637; (TS19, RNA in situ) PMID:20059953; 2 more
- Plcb3: (TS22, RNA in situ) PMID:14681479
- Cdh15: (TS20, RT-PCR) PMID:33527978; (TS22, RNA in situ) PMID:14681479
- Uox (urate oxidase): (TS22, RNA in situ) PMID:14681479
- Wnt7b (WNT family member 7B): (TS15, RNA in situ) PMID:35831952; (TS19, RNA in situ) PMID:35831952
- Hoxb13: (TS17, RNA in situ) PMID:24146773; (TS17, RNA in situ) PMID:20059953; 3 more
- Mgat5: (TS22, RNA in situ) PMID:14681479
- Tyms: (TS23, RNA in situ) PMID:21267068; (TS20, knock-in reporter) PMID:24194600; 1 more
- Neurod1: (TS22, RNA in situ) PMID:14681479; (TS22, RNA in situ) PMID:17953485
- Lgals1: (TS23, RNA in situ) PMID:21267068
- Lox: (TS22, RNA in situ) PMID:14681479
- Spatc1l: (TS22, RNA in situ) PMID:12466854
- Tbx2: (TS15, RNA in situ) PMID:15459098
- Cma1: (TS26, RNA in situ) PMID:16777228
- Ngfr (nerve growth factor receptor (TNFR superfamily, member 16)): (TS22, RNA in situ) PMID:14681479; (TS17, RNA in situ) PMID:35299237
- Mef2c: (TS22, RNA in situ) PMID:14681479
- Cd34: (TS16, RNA in situ) PMID:9310481
- Mnx1: (TS19, RNA in situ) PMID:20059953; (TS17, RNA in situ) PMID:20059953
- Zfp36l1: (TS19, RNA in situ) PMID:20059953; (TS23, RNA in situ) PMID:21267068; 2 more
- Col4a1: (TS22, RNA in situ) PMID:14681479
- Hunk: (TS22, RNA in situ) PMID:12466854
- Rwdd2b: (TS22, RNA in situ) PMID:10729227; (TS20, RNA in situ) PMID:10729227
- Arg2: (TS22, RNA in situ) PMID:14681479
- Tgtp1: (TS22, RNA in situ) PMID:14681479
- Efna2: (TS22, RNA in situ) PMID:14681479
- Gbp2: (TS22, RNA in situ) PMID:14681479
- Spdef: (TS22, RNA in situ) PMID:14681479
- Dnd1: (TS15, RNA in situ) PMID:15902260
- Aldh1a3: (TS22, RNA in situ) PMID:14681479
- Ripk1: (TS24, western) PMID:29203883
- Cd24a (CD24a antigen): (TS17, RT-PCR) PMID:19998061; (TS19, RT-PCR) PMID:19998061; 1 more
- Thra: (TS22, RNA in situ) PMID:14681479
- Slit3: (TS19, RNA in situ) PMID:15511637
- Mkx (mohawk homeobox): (TS21, RNA in situ) PMID:20498044; (TS24, knock-in reporter) PMID:20498044; 1 more
- Urb1: (TS22, RNA in situ) PMID:12466854
- Ripk3: (TS24, western) PMID:29203883
- Uqcrc2: (TS22, RNA in situ) PMID:14681479
- Gtf3c2: (TS22, RNA in situ) PMID:14681479
- Hgd (homogentisate 1, 2-dioxygenase): (TS22, RNA in situ) PMID:14681479
- Usp16: (TS22, RNA in situ) PMID:14681479
- Vars1: (TS22, RNA in situ) PMID:14681479
- Elovl2: (TS22, RNA in situ) PMID:14681479
- Aprt: (TS22, RNA in situ) PMID:14681479
- Fgf3: (TS15, northern) PMID:3293998; (TS17, RNA in situ) PMID:10769235
- Thbs2: (TS25, RNA in situ) PMID:8400410
- Sdhd: (TS22, RNA in situ) PMID:14681479
- Bmp2: (TS17, RNA in situ) PMID:19393343; (TS20, RNA in situ) PMID:10769235
- Sox2: (TS15, immunohistochemistry) PMID:29084802; (TS17, immunohistochemistry) PMID:30201686; 3 more
- Wnt7a: (TS15, RNA in situ) PMID:35831952; (TS19, RNA in situ) PMID:35831952
- Pcna: (TS19, RT-PCR) PMID:20097160
- Msmo1: (TS22, RNA in situ) PMID:14681479
- Taf4b: (TS15, RT-PCR) PMID:28893950
- Idh1: (TS22, RNA in situ) PMID:14681479
- Tfb2m: (TS23, RNA in situ) PMID:21267068
- Gm13344: (TS15, RNA in situ) PMID:30380057
- Mcm3ap: (TS22, RNA in situ) PMID:12466854
- Fgf15 (fibroblast growth factor 15): (TS15, RNA in situ) PMID:9310317; (TS17, RNA in situ) PMID:10769235; 1 more
- Dlst: (TS22, RNA in situ) PMID:14681479
- Gabrb1: (TS22, RNA in situ) PMID:14681479; (TS22, RNA in situ) PMID:17953485
- Hgf: (TS22, RNA in situ) PMID:14681479; (TS18, RT-PCR) PMID:8681797
- Pik3r3: (TS22, RNA in situ) PMID:14681479
- Hmgcs1: (TS22, RNA in situ) PMID:14681479
- Dars1: (TS22, RNA in situ) PMID:14681479
- Snai2 (snail family zinc finger 2): (TS19, RT-PCR) PMID:19998061; (TS17, RT-PCR) PMID:19998061; 4 more
- Bnip3l: (TS22, RNA in situ) PMID:14681479
- Pla2g4a: (TS22, RNA in situ) PMID:14681479
- Mtf2: (TS22, RNA in situ) PMID:14681479; (TS19, RNA in situ) PMID:17266133
- Gja1: (TS22, RNA in situ) PMID:14681479
- Gabpa: (TS22, RNA in situ) PMID:12466854; (TS22, RNA in situ) PMID:14681479
- Mtmr6: (TS22, RNA in situ) PMID:14681479
- Kif4: (TS22, RNA in situ) PMID:14681479
- Slc35f2: (TS22, RNA in situ) PMID:14681479
- Myog: (TS15, RNA in situ) PMID:15520282; (TS17, immunohistochemistry) PMID:28893950
- Tcf4: (TS22, RNA in situ) PMID:14681479
- Got1: (TS22, RNA in situ) PMID:14681479
- Nr1d2: (TS22, RNA in situ) PMID:14681479
- Sln: (TS23, RNA in situ) PMID:21267068
- Psat1: (TS22, RNA in situ) PMID:14681479
- Yars1: (TS22, RNA in situ) PMID:14681479
- Pde9a: (TS15, RNA in situ) PMID:12466855; (TS23, RNA in situ) PMID:21267068; 2 more
- Neurod6: (TS22, RNA in situ) PMID:14681479; (TS22, RNA in situ) PMID:17953485
- Dusp22: (TS22, RNA in situ) PMID:14681479
- Adat1: (TS22, RNA in situ) PMID:14681479
- Fgf7: (TS22, RNA in situ) PMID:14681479
- Pnp: (TS22, RNA in situ) PMID:14681479
- Fgf17: (TS17, RNA in situ) PMID:9651520
- Gli1: (TS17, knock-in reporter) PMID:30380057
- Ednrb: (TS23, RNA in situ) PMID:21267068
- Esr1: (TS22, RNA in situ) PMID:14681479
- Ext2: (TS22, RNA in situ) PMID:14681479; (TS17, RNA in situ) PMID:10878610; 1 more
- Serpinh1: (TS19, RT-PCR) PMID:34244516; (TS20, RT-PCR) PMID:34244516; 1 more
- Gnpnat1: (TS22, RNA in situ) PMID:14681479
- Cdh10: (TS22, RNA in situ) PMID:14681479
- Gucy1b1: (TS22, RNA in situ) PMID:14681479
- Ogdh: (TS22, RNA in situ) PMID:14681479
- Gan (giant axonal neuropathy): (TS22, RNA in situ) PMID:14681479
- Tfap2a: (TS25, RT-PCR) PMID:30689861
- Tecpr1: (TS22, RNA in situ) PMID:17953485
- Acd (adrenocortical dysplasia): (TS19, RNA in situ) PMID:19660449
- Crb1: (TS22, RNA in situ) PMID:14681479
- Kmt5c: (TS22, RNA in situ) PMID:14681479
- Brwd1: (TS22, RNA in situ) PMID:14681479; (TS22, RNA in situ) PMID:12466854
- Gpx4: (TS15, RNA in situ) PMID:16684775; (TS16, RNA in situ) PMID:16684775; 1 more
- Map3k7cl (Map3k7 C-terminal like): (TS22, RNA in situ) PMID:14681479
- Tead2: (TS23, RNA in situ) PMID:21267068; (TS16, RNA in situ) PMID:7629195
- Cxcl12: (TS22, RNA in situ) PMID:14681479
- Plod1: (TS22, RNA in situ) PMID:14681479; (TS15, RNA in situ) PMID:16996725
- Samd3: (TS22, RNA in situ) PMID:17953485; (TS22, RNA in situ) PMID:14681479
- Emilin3: (TS17, RNA in situ) PMID:22334695; (TS15, RNA in situ) PMID:22334695
- Fabp5: (TS27, immunohistochemistry) PMID:18805411
- Ubr4: (TS22, RNA in situ) PMID:14681479
- Hs6st2: (TS22, RNA in situ) PMID:14681479
- Cfdp1: (TS28, northern) PMID:10415329
- Rarb: (TS16, RNA in situ) PMID:7720576
- Suclg1: (TS22, RNA in situ) PMID:14681479
- Col6a6: (TS28, immunohistochemistry) PMID:24563484
- Kera: (TS22, RNA in situ) PMID:10854782
- Uros: (TS22, RNA in situ) PMID:14681479
- Tle1: (TS22, RNA in situ) PMID:14681479
- Agtr2: (TS19, RT-PCR) PMID:24288149; (TS15, RT-PCR) PMID:24288149
- Entpd3: (TS22, RNA in situ) PMID:14681479
- Atp6v1h: (TS22, RNA in situ) PMID:14681479
- Llgl1: (TS22, RNA in situ) PMID:14681479
- Hoxa3: (TS15, RNA in situ) PMID:8102800

Identifier: EMAPA:16748
Parent terms: is a appendage
Child terms with annotated genes: tail mesenchyme (608); tail nervous system (176); tail skeleton (202); tail surface ectoderm (14); tail blood vessel (4); tail skin (5); tail muscle (3)
